Organism: Homo sapiens
Source: Enrichr library Rummagene transcription factors
Set type: gene sets mined from supplementary tables of open-access papers
Resource: https://rummagene.com/

Genes (1368):
AARS2, AASDH, ABCB5, ABCB8, ABCF2, ABCF2-H2BK1, ABCF3, ABHD18, ABHD2, ABHD6, ABI2, ABRAXAS2, ACAA2, ACACB, ACKR3, ACOX1, ACRV1, ACSF3, ACSL3, ACSL4, ACTB, ACTN2, ACTR2, ADAD1, ADAM7,
ADAMTS9, ADAP2, ADCYAP1R1, ADGRV1, ADH1A, ADH1B, ADH1C, AGBL3, AGGF1, AGO4, AHNAK, AIM2, AIP, AK2, AKAP10, AKAP13, AKR1C1, AKR1C2, AKR1C3, AKR1C4, AKR7A2, AKR7A3, AKR7L, ALG6, ANAPC5,
ANAPC7, ANK1, ANK3, ANKH, ANKIB1, ANKRD11, ANKRD44, ANKRD50, ANKRD9, ANTXR2, ANXA9, AOPEP, AP1S2, APBB1IP, APBB2, APLP2, APPBP2, AQR, ARAP1, AREL1, ARHGAP27, ARHGAP30, ARHGEF12, ARHGEF39, ARHGEF9,
ARID2, ARL6IP5, ARMC9, ARMCX6, ARPC1A, ARPC2, ARV1, ASPA, ATAT1, ATF3, ATF6B, ATF7IP, ATMIN, ATN1, ATP11B, ATP5PD, ATP6V1A, ATP6V1D, ATP6V1G3, ATRNL1, ATXN3, ATXN7L3B, AVL9, AZI2, B3GALT4,
BARD1, BBS4, BCAP29, BCCIP, BCL10, BCL11A, BCL2L11, BCL2L13, BCL2L15, BLTP2, BMP15, BMP5, BMP8A, BMP8B, BMPR1B, BMPR2, BMX, BORCS7, BRD2, BRD4, BRD7, BRPF1, BRWD3, BTF3L4, BTG2,
BTRC, CA12, CALHM4, CALHM5, CALU, CAMTA1, CAPN13, CAPN5, CARS1, CARS2, CASP2, CASTOR1, CBFA2T2, CBR4, CCDC125, CCDC13, CCDC142, CCDC150, CCDC157, CCDC171, CCDC174, CCDC50, CCDC57, CCDC90B, CCM2L,
CCNT2, CD109, CD209, CD300A, CD48, CDC42SE1, CDC73, CDK10, CDK2, CDKL3, CEACAM1, CEACAM21, CEACAM5, CEACAM6, CEACAM7, CECR2, CELF1, CELF2, CELSR1, CENPB, CEP126, CEP164, CEP43, CEP63, CEPT1,
CERS6, CERT1, CES2, CFAP251, CFAP298, CFAP61, CFAP69, CFAP73, CFL1, CFTR, CGA, CHD6, CHD7, CHD9, CHDH, CHST11, CHTOP, CHURC1-FNTB, CIAPIN1, CIB3, CIRBP, CLASP2, CLCN5, CLDN18, CLIP4,
CLN5, CLN6, CLNK, CLPTM1L, CLTC, CMAS, CMBL, CNBD1, CNOT11, CNOT7, CNPY2, CNTN4, COA3, COG1, COG4, COL1A2, COL4A5, COLGALT1, COMMD4, COP1, COPA, COPG1, COQ8A, CORO1B, COTL1,
COX15, COX5B, COX8A, CPEB2, CREB1, CRISPLD2, CRK, CRTAP, CRTC3, CSE1L, CSH1, CSH2, CSHL1, CSK, CSMD1, CSNK1A1, CSNK1G1, CSNK2A1, CSNK2A3, CSRNP3, CSTF1, CSTF3, CTDSPL, CWF19L2, CYB561D2,
CYBA, CYBB, CYP2C18, CYP2C19, CYP2C9, CYP4F3, CYRIA, CYRIB, CYTH4, DAGLB, DAZAP2, DBT, DCAF1, DCAF13, DCAF15, DCAF5, DCAF7, DCBLD2, DCLRE1B, DCLRE1C, DCTN5, DCUN1D5, DDOST, DDR2, DDX3X,
DDX51, DEDD, DENND5B, DENND6B, DGKE, DGUOK, DHDDS, DHRSX, DHTKD1, DHX35, DHX36, DIDO1, DIP2C, DLG3, DLX6, DMRT2, DMRTA1, DMXL1, DNAAF10, DNAH1, DNAH12, DNAI7, DNAJA4, DNAJB12, DNAJC1,
DNAJC14, DNAJC15, DNAJC16, DNAJC17, DNPH1, DOCK1, DOP1B, DPEP3, DPY19L3, DRAP1, DRC9, DSTYK, DTWD1, DTX3L, DUS2, DUSP1, DUSP18, DYNC1I2, EEIG1, EFCAB14, EFCAB3, EFCC1, EFNA5, EIF2B4, EIF2S2,
EIF2S3, EIF2S3B, EIF3G, EIF4E2, EIF4EBP2, EIF4ENIF1, EIF5A, EIF5AL1, EIF5B, ELAC1, ELAVL4, ELF1, ELF2, ELL2, ELMO2, ELP4, EMC1, EMC8, EME1, EMG1, EMP1, EMP3, EMX1, ENPP1, EPB41L4B,
EPM2AIP1, EPOR, ERBB4, ERGIC2, ERGIC3, ERICH1, ERLIN2, ETV5, ETV6, EWSR1, EXOC3, EXOC7, EYA3, FAABTP, FAM114A2, FAM217A, FAM47A, FAM47B, FAM47C, FAM47DP, FAM53B, FANCA, FANCF, FANCI, FARSA,
FBN1, FBXL12, FBXL13, FBXL20, FBXL4, FBXO22, FBXO3, FBXO45, FDFT1, FERMT1, FEZ2, FH, FHAD1, FHDC1, FKBP15, FLAD1, FLRT3, FMN2, FMO2, FNTB, FOSL2, FPGT-TNNI3K, FREM1, FRMD8, FRMD8P1,
FRRS1L, FTH1, FUS, FUT9, FYN, FYRD1, G0S2, G2E3, G3BP1, GABPB1, GABRB2, GADD45B, GALNS, GALNT2, GALNTL5, GALT, GAPVD1, GARIN3, GATA1, GATB, GATC, GATD3, GBE1, GGA1, GGPS1,
GH1, GH2, GJB3, GLDN, GLE1, GLG1, GLYR1, GM2A, GMEB1, GNB1, GNG4, GNGT2, GOLGA2, GOLGA3, GOSR2, GPAA1, GPBP1L1, GPKOW, GRIK2, GRK2, GSN, GTF2F1, GTF3A, GTPBP4, GTSE1,
GYPA, GYPB, GYPC, GYPE, H1-7, HAUS7, HAX1, HBS1L, HCAR1, HDAC4, HDAC8, HDGFL3, HDLBP, HEMK2, HEXA, HGD, HGF, HIBADH, HIBCH, HIF1AN, HIKESHI, HILPDA, HIP1, HIPK2, HIVEP2,
HJURP, HLA-DOA, HM13, HMG20B, HMGCR, HMGXB3, HMMR, HNRNPAB, HNRNPD, HPS4, HS3ST4, HSD17B4, HTATIP2, HTR2A, HTRA3, HUWE1, ICAM2, ICMT, IDE, IDH3A, IER3, IER5, IFI27, IFI27L1, IFI27L2,
IFNAR1, IFT27, IGF1, IGF2R, IHH, IL17RA, IL2, ING3, INIP, INO80C, INO80D, INPP5B, INPP5F, INTS3, INTS6, INTS7, INTS9, IQCH, IQSEC2, IQSEC3, ISCA1, ISM1, ITGB5, ITIH5, ITM2C,
IVD, IWS1, JPT1, JUND, KANSL1L, KANSL3, KAT2B, KAZN, KBTBD7, KCNB1, KCNH5, KCNJ5, KCNS2, KCTD10, KDELR1, KDELR2, KDM3B, KDM5B, KIAA0319L, KIAA0930, KIAA2013, KIDINS220, KIF1B, KIF3C, KIF5C,
KIFAP3, KIN, KLHDC10, KLHDC3, KLHDC9, KLHL11, KLHL8, KLK1, KLK13, KMT2D, KMT5B, KNOP1, KPNA6, KPNB1, KRAS, KRCC1, KREMEN1, KRT78, KSR1, LARP4B, LARP6, LEP, LHX9, LMAN2, LMBR1,
LMO7, LNPK, LONRF1, LONRF3, LPCAT3, LRATD1, LRCH3, LRG1, LRRC17, LRRC37A, LRRC37A2, LRRC37A3, LRRC37B, LRRC41, LRRK1, LSAMP, LSM4, LSM5, LSMEM1, LTBP2, LZIC, LZTFL1, LZTS1, LZTS2, MACF1,
MACROH2A1, MADCAM1, MAGI1, MAGIX, MAMLD1, MANBAL, MAP2, MAP3K7, MAP4K5, MAPK12, MAPT, MARK3, MAST4, MAT2A, MAX, MBNL1, MBNL3, MBOAT2, MCM4, MDH2, MED12, MED14, MED20, MED28, MED8,
MEDAG, MESD, METTL26, METTL9, MFF, MFGE8, MFSD11, MGAT4B, MICAL3, MIEF1, MINDY2, MIS18A, MISFA, MKLN1, MKNK1, MLX, MLXIP, MMAA, MMP14, MMP16, MOBP, MON1B, MPDU1, MPZL1, MPZL3,
MR1, MROH2A, MRPL17, MRPL30, MRPL35, MRPL38, MRPL44, MRPL52, MRPS12, MRPS14, MRPS16, MRPS30, MRPS31, MRS2, MRTFB, MSANTD4, MSL3, MTCH2, MTDH, MTF2, MTG2, MTHFD2L, MTMR4, MTMR9, MTRF1L,
MTUS2, MUC1, MUC20, MYF6, MYH11, MYLK3, MYNN, MYO19, N4BP2L1, NAA38, NAB1, NADK, NADK2, NAIF1, NAP1L4, NCAM1, NCBP3, NCKAP1L, NCOA3, NCOR1, NCS1, NDUFA2, NDUFA9, NDUFAF1, NDUFB8,
NDUFS1, NDUFS3, NDUFS6, NECAP2, NECTIN1, NEIL3, NEK9, NEMF, NENF, NFATC3, NFIB, NFIX, NFKBIA, NFKBIZ, NFX1, NFYC, NGRN, NIBAN3, NIFK, NKAPD1, NKTR, NKX6-3, NLGN3, NLN, NLRP14,
NLRP3, NME6, NMNAT1, NMNAT2, NMT1, NNT, NOC2L, NOL3, NOS1, NOS1AP, NOVA2, NPAS2, NPEPPS, NPHP1, NPL, NPNT, NR4A2, NR6A1, NRDC, NSD1, NSD2, NSDHL, NSFL1C, NSG2, NTHL1,
NTRK3, NUDC, NUDT3, NUMB, NUP210, NUP214, NUP93, NXPH3, OAS1, OGFOD2, OGT, ONECUT2, OPA1, OR10A2, OR10A5, OR10H3, OR10H4, OR51E1, OR5P2, ORMDL2, OSER1, OSGEP, OSM, OXR1, P2RX7,
PAFAH2, PAK2, PAM16, PAPPA, PAQR6, PARD6G, PARP8, PCCB, PCDHB11, PCDHB12, PCDHB6, PCDHGC3, PCNX4, PDCD6IP, PDE11A, PDE4A, PDE4DIP, PDE8B, PDGFRA, PDHA1, PDIA4, PDIA6, PDLIM5, PDZD2, PEAK1,
PECAM1, PERP, PFKFB2, PFKP, PGLS, PHF11, PHF20L1, PHIP, PHKA2, PHKB, PHKG2, PHRF1, PHTF2, PIGG, PIGL, PIGV, PIK3C2A, PIK3CD, PIK3CG, PITPNA, PKD1L1, PKMYT1, PKN2, PLAC8, PLAC9,
PLCE1, PLCL2, PLEKHM3, PLPBP, PLXNA4, PMS1, PNISR, POFUT1, POFUT2, POFUT4, POLK, POLR1C, POLR1H, POU2F2, PPARA, PPEF1, PPFIBP1, PPHLN1, PPIL2, PPP1R12C, PPP1R3D, PPP2R2A, PPP2R2D, PPP2R3B, PPP3R2,
PPP4C, PPP4R2, PPP6R3, PRDM2, PRDM5, PRDX2, PRDX4, PREP, PRKAG2, PRKAR2A, PRKCA, PRKCB, PRKCI, PRKD3, PRL, PRMT5, PROX1, PRP4K, PRPF4, PRPF40A, PRR14L, PRR15L, PRSS33, PSD3, PSENEN,
PSG1, PSG3, PSG4, PSG6, PSG7, PSG8, PSG9, PSMA5, PSMA7, PSMB2, PSMB5, PSMC2, PSMD1, PSMD10, PSMD2, PSMD4, PSMD5, PSMD9, PSME3IP1, PSMG4, PSPC1, PTCD3, PTGIS, PTGS2, PTMA,
PTN, PTP4A1, PTPN18, PTPRC, PTPRE, PTPRJ, PXK, PYCARD, PYM1, RAB14, RAB5B, RABAC1, RAD21L1, RAD51B, RAD52, RALGAPA2, RAP1A, RAP1GDS1, RAP2A, RBBP4, RBBP5, RBL1, RBM14, RBM14-RBM4, RBM18,
RBM25, RBM5, RBMS3, RBPJ, RCE1, RDH10, REEP4, REPS1, RFX2, RFX3, RGCC, RHOJ, RHOQ, RIGI, RIPOR1, RNASEH2C, RNF103, RNF13, RNF130, RNF150, RNF187, RNF207, RNF213, RNF25, RNF41,
RNF8, RNLS, RNPC3, ROBO2, ROMO1, RP2, RPA2, RPL10L, RPN1, RPN2, RPS27, RPS27A, RPS27L, RRBP1, RREB1, RRP12, RSBN1L, RSPH3, RSU1, RTF1, RTKN2, RUBCN, RUBCNL, RUFY2, RUFY3,
RUVBL2, S100PBP, SAFB2, SAMD4B, SAMD8, SAMHD1, SAMM50, SAMSN1, SANBR, SAP30L, SARAF, SCAF11, SCAMP2, SCAMP3, SCARB2, SCFD1, SCMH1, SCRN1, SDHC, SDR42E1, SEC14L2, SEC63, SEL1L, SEL1L3, SELENOS,
SELPLG, SEMA4A, SEMA6B, SEMG1, SEMG2, SENP1, SENP5, SENP8, SERPINB13, SERPINB8, SERTAD2, SESTD1, SETD5, SETDB1, SF3B1, SFTPB, SH2D3C, SHMT2, SHROOM1, SHROOM3, SIKE1, SIPA1L1, SIRPB1, SIRPG, SKIC3,
SKIC8, SLA, SLAMF1, SLC16A10, SLC17A4, SLC18A2, SLC1A7, SLC22A1, SLC24A2, SLC25A13, SLC25A20, SLC25A46, SLC30A6, SLC35B4, SLC35D2, SLC35H1, SLC38A7, SLC39A9, SLC46A1, SLC46A3, SLC60A2, SLC61A1, SLC66A1, SLC6A17, SLC6A2,
SLC7A11, SLC8A1, SLC9A6, SLC9D1, SLF2, SLFN5, SLIRP, SLX4IP, SMAD4, SMARCA4, SMARCE1, SMG8, SMIM31, SMIM7, SMS, SMU1, SMUG1, SNAP23, SNAP29, SNRNP40, SNRPD1, SNX13, SNX19, SNX2, SNX20,
SNX22, SNX25, SNX29, SNX29P2, SNX32, SOAT1, SOCS3, SOX11, SOX6, SP1, SP110, SPATA16, SPCS3, SPG11, SPIRE1, SPIRE2, SPOCK3, SPPL3, SPRED2, SPTLC2, SRA1, SRC, SRCAP, SREK1, SREK1IP1,
SRGAP1, SRGN, SRPRB, SRSF1, SRSF7, SRSF8, SSH2, SSR1, SSTR2, SSU72, ST3GAL3, STARD7, STK25, STK38L, STON2, STOX2, STT3A, STX16, STX3, STX4, SUDS3, SUGP2, SULT1C2, SUOX, SUPT20H,
SURF1, SUZ12, SVEP1, SYCE2, SYK, SYMPK, SYN1, SYNCRIP, SYNPO, SYNPO2, SYNRG, TACR1, TADA2A, TAF9B, TANGO2, TANK, TARBP2, TAX1BP1, TBC1D1, TBCB, TBCK, TBL1X, TBL1Y, TBX1, TBX5,
TBX6, TCAIM, TCERG1L, TCF25, TCF3, TDRD3, TEFM, TENT5A, TEP1, TEX11, TFAM, TFAP2B, TFDP1, TFDP3, TFE3, THOC5, THPO, TIMM17B, TINF2, TLCD5, TLN1, TM6SF2, TM7SF3, TM9SF3, TM9SF4,
TMBIM4, TMBIM6, TMCC1, TMCO1, TMED5, TMEM120A, TMEM151B, TMEM182, TMEM208, TMEM245, TMEM260, TMEM39A, TMOD2, TMOD3, TNFAIP3, TNFRSF17, TNFSF14, TNFSF18, TNFSF8, TNNI3K, TNPO2, TNPO3, TOM1L2, TOMM22, TOR1AIP1,
TOR2A, TP53I11, TP53TG5, TPCN2, TPK1, TPM2, TPM3, TPMT, TPP1, TPP2, TPRN, TRABD2B, TRAF5, TRAPPC10, TRIB1, TRIM13, TRIM21, TRIM25, TRIM38, TRIM61, TRMT13, TRMT1L, TRMT44, TSC22D2, TSLIG1,
TSLIG3A, TSPAN31, TSR1, TSR3, TTBK2, TTC17, TTC5, TTC7A, TTC9C, TTLL12, TUBD1, TUSC2, TUT4, TUT7, TXLNA, TXN2, UBA1, UBA6, UBASH3B, UBE2E3, UBE2G2, UBE2H, UBE2L3, UBE2L5, UBE2W,
UBE4B, UBQLN1, UBQLN2, UBR2, UBR4, UBR7, UBTF, UGGT1, UGT2B10, UGT2B11, UGT2B15, UGT2B17, UGT2B28, UGT2B4, UGT2B7, UNC13C, UNC5C, UQCC3, UQCR10, USP37, USP4, UTP25, UVSSA, VAMP5, VANGL1,
VAPA, VASH1, VAV2, VKORC1, VMP1, VPS29, VPS35, VPS41, VPS8, VRK2, VRK3, VWA3A, VWA3B, WASHC3, WASL, WBP1L, WDFY1, WDR26, WDR36, WDR41, WDR53, WDR59, WDR62, WDR64, WDR72,
WDR73, WIPF3, WNK1, WNK3, WNT5B, WNT6, WRAP73, WSB1, XAF1, XDH, XKR6, XRCC5, YIF1A, YIPF1, YIPF2, YME1L1, YOD1, YPEL3, YTHDF2, ZBP1, ZBTB10, ZBTB3, ZBTB44, ZBTB46, ZBTB7A,
ZC3H12C, ZC3H13, ZDHHC14, ZDHHC2, ZFAND5, ZFP36, ZFP36L2, ZFTRAF1, ZFYVE16, ZKSCAN1, ZKSCAN3, ZKSCAN4, ZKSCAN5, ZMAT2, ZMIZ1, ZNF106, ZNF12, ZNF148, ZNF160, ZNF207, ZNF22, ZNF235, ZNF322, ZNF347, ZNF358,
ZNF420, ZNF445, ZNF469, ZNF474, ZNF507, ZNF518A, ZNF655, ZNF665, ZNF689, ZNF697, ZNF709, ZNF710, ZNF775, ZNF777, ZNHIT2, ZPBP2, ZRANB2, ZZEF1

Gene set: PMC10248509-Data Sheet 6.CSV--GSE58294 DE-genes AND GSE22255 DE-Genes NOT Autophagy NOT GSE66724 DE-Genes NR4A2
Study: PMC10248509, GSE58294, GSE22255, GSE66724
